microRNA set: inositol-4,5-bisphosphate 5-phosphatase activity (GO:0030487)
Species: Mus musculus
Database: miEAA, GO Annotations indirect mature

microRNAs (6):
- mmu-miR-155-5p
- mmu-miR-875-3p
- mmu-miR-3074-5p
- mmu-miR-210-3p
- mmu-miR-466f-3p
- mmu-miR-691
